cell cycle progression in G1 phase: arrested (DH334)
Saccharomyces cerevisiae S288C, Saccharomyces Genome Database phenotype annotations

Parent terms: is a cell cycle progression in G1 phase: arrested

Genes whose perturbation gives this phenotype (1):
- CDC53 (cullin CDC53): conditional, classical genetics, permissive temperature (22°C) PMID:17622795
